# positive regulation of NAD+ ADP-ribosyltransferase activity (GO:1901666)

Organism: Mus musculus
Source: miEAA, GO Annotations indirect mature

microRNAs (3):
- mmu-miR-130b-3p
- mmu-miR-181b-5p
- mmu-miR-29b-2-5p
